# hereditary spastic paraplegia 79B

Organism: Xenopus tropicalis
Source: Alliance of Genome Resources disease annotations
Evidence codes: IEA electronic annotation

A hereditary spastic paraplegia characterized by onset of spastic paraplegia and optic atrophy in the first decade of life that has material basis in homozygous or compound heterozygous mutation in the UCHL1 gene on chromosome 4p13.

Associated genes (1):
- uchl1 (ubiquitin C-terminal hydrolase L1): implicated via orthology, IEA based on UCHL1 (Hsa)

Identifier: DOID:0112344
Synonyms: autosomal recessive spastic paraplegia 79B; early-onset progressive neurodegeneration-blindness-ataxia-spasticity syndrome; NDGOA; neurodegeneration with optic atrophy, childhood-onset; SPG79B
Parent terms: is a autosomal recessive disease; is a hereditary spastic paraplegia
